# Mitochondrial encephalopathy

Organism: Homo sapiens
Source: DisGeNET, all sources
Class: Disease or Syndrome

Score 0.1 to 0.3 (8):
BCS1L NDUFS1 CLCNKB MT-CO3 MT-TF MT-TW SLC12A3 TIMM50

Score below 0.1, mostly text-mined (24):
- NDUFS4 (NADH:ubiquinone oxidoreductase subunit S4)
- GFM1 (G elongation factor mitochondrial 1)
- ATP5F1A (ATP synthase F1 subunit alpha)
- CRAT (carnitine O-acetyltransferase)
- MT-ND3 (mitochondrially encoded NADH dehydrogenase 3)
- NEFL (neurofilament light chain)
- POLG (DNA polymerase gamma, catalytic subunit)
- SURF1 (SURF1 cytochrome c oxidase assembly factor)
- AIFM1 (apoptosis inducing factor mitochondria associated 1)
- DNM1L (dynamin 1L)
- BCAP31 (B cell receptor associated protein 31)
- WARS2 (tryptophanyl tRNA synthetase 2, mitochondrial)
- FARS2 (phenylalanyl-tRNA synthetase 2, mitochondrial)
- PPARGC1A (PPARG coactivator 1 alpha)
- PLPBP (pyridoxal phosphate binding protein)
- FBXL4 (F-box and leucine rich repeat protein 4)
- TWNK (twinkle mtDNA helicase)
- COQ8A (coenzyme Q8A)
- VARS2 (valyl-tRNA synthetase 2, mitochondrial)
- PINK1 (PTEN induced kinase 1)
- NUBPL (NUBP iron-sulfur cluster assembly factor, mitochondrial)
- LYRM7 (LYR motif containing 7)
- MICOS13 (mitochondrial contact site and cristae organizing system subunit 13)
- LINC01672 (long independently transcribed non-coding RNA 1672)

UMLS: C1852373
